metalloendopeptidase activity
Candida parapsilosis CDC317, Gene Ontology annotations

Catalysis of the hydrolysis of internal, alpha-peptide bonds in a polypeptide chain by a mechanism in which water acts as a nucleophile, one or two metal ions hold the water molecule in place, and charged amino acid side chains are ligands for the metal ions.

Identifier: GO:0004222
Parent terms: is a endopeptidase activity; is a metallopeptidase activity
Aspect: molecular function
Evidence codes: IEA electronic annotation

Genes annotated directly: enables, IEA (4):
AFG3 CPAR2_213130 CPAR2_406720 YME1
